Organism: Homo sapiens
Source: Probes & Drugs

Targets (10):
- GRIN1 (glutamate ionotropic receptor NMDA type subunit 1): biochemical pActivity 5.58
- GRIN2A (glutamate ionotropic receptor NMDA type subunit 2A): biochemical pActivity 5.58
- GRIN2B (glutamate ionotropic receptor NMDA type subunit 2B): biochemical pActivity 5.58
- GRIN2C (glutamate ionotropic receptor NMDA type subunit 2C): biochemical pActivity 5.58
- GRIN2D (glutamate ionotropic receptor NMDA type subunit 2D): biochemical pActivity 5.58
- GRIN3A (glutamate ionotropic receptor NMDA type subunit 3A): biochemical pActivity 5.58
- GRIN3B (glutamate ionotropic receptor NMDA type subunit 3B): biochemical pActivity 5.58
- OPRD1 (opioid receptor delta 1): biochemical pActivity 6.23
- OPRK1 (opioid receptor kappa 1): biochemical pActivity 6.23
- OPRM1 (opioid receptor mu 1): biochemical pActivity 6.23

Compound: Dextromethadone
